ferroxidase activity
Pseudomonas aeruginosa PAO1, Gene Ontology annotations

Catalysis of the reaction: 4 Fe2+ + 4 H+ + O2 = 4 Fe3+ + 2 H2O.

Identifier: GO:0004322
Parent terms: is a oxidoreductase activity, acting on metal ions, oxygen as acceptor
Aspect: molecular function
Evidence codes: EXP inferred from experiment; IBA biological aspect of ancestor; IDA direct assay; IEA electronic annotation

Genes annotated directly (3):
- bfrB (bacterioferritin): enables, EXP PMID:19575528; IDA PMID:20067302; EXP PMID:25640193; EXP PMID:26368531; 3 more
- bfrA (bacterioferritin): enables, IDA PMID:21574546; IEA; IBA
- PA4880 (bacterioferritin): enables, IEA; IBA
